Slc26a1
Mus musculus, miEAA, miRTarBase mature

microRNAs (4):
mmu-miR-5110, mmu-miR-764-3p, mmu-miR-540-5p, mmu-miR-5124a
